Disease: endocrine-cerebro-osteodysplasia syndrome
Species: Mus musculus
Database: Rat Genome Database disease ontology annotations
Description: A syndrome that is characterized by multiple congenital defects in endocrine, cerebral, and skeletal systems leading to neonatal mortality; it has material basis in mutation in the gene encoding intestinal cell kinase.
Identifier: DOID:0060641
Synonyms: ECO; ECO syndrome; endocrine-cerebroosteodysplasia
Parent terms: is a autosomal recessive disease; is a syndrome; is a endocrine system disease; is a central nervous system disease
Evidence codes: IAGP association of genotype and phenotype; ISO sequence orthology

Genes annotated directly (19):
- Cc2d2a (coiled-coil and C2 domain containing 2A): ISO from ClinVar PMID:16199547
- Cilk1 (ciliogenesis associated kinase 1): IAGP from MouseDO; ISO from CTD; ISO from OMIM; 1 more
- Crebbp (CREB binding protein): ISO from ClinVar PMID:25741868
- Ddx3x (DEAD box helicase 3, X-linked): ISO from ClinVar PMID:25741868
- Eed (embryonic ectoderm development): ISO from ClinVar PMID:25741868
- Flna (filamin, alpha): ISO from ClinVar PMID:25741868
- Grin1 (glutamate receptor, ionotropic, NMDA1 (zeta 1)): ISO from ClinVar PMID:28492532
- Kansl1 (KAT8 regulatory NSL complex subunit 1): ISO from ClinVar PMID:25741868
- Kmt2a (lysine (K)-specific methyltransferase 2A): ISO from ClinVar PMID:25741868
- Mtor (mechanistic target of rapamycin kinase): ISO from ClinVar PMID:25741868
- Ndufaf8 (NADH:ubiquinone oxidoreductase complex assembly factor 8): ISO from ClinVar PMID:25741868
- Otud5 (OTU domain containing 5): ISO from ClinVar PMID:25741868
- Pdha1 (pyruvate dehydrogenase E1 alpha 1): ISO from ClinVar PMID:12651851
- Ppp2r1a (protein phosphatase 2, regulatory subunit A, alpha): ISO from ClinVar PMID:25741868
- Ptpn11 (protein tyrosine phosphatase, non-receptor type 11): ISO from ClinVar PMID:11992261
- Puf60 (poly-U binding splicing factor 60): ISO from ClinVar PMID:25741868
- Scn2a (sodium channel, voltage-gated, type II, alpha): ISO from ClinVar
- Slc6a1 (solute carrier family 6 (neurotransmitter transporter, GABA), member 1): ISO from ClinVar PMID:25741868
- Tubb3 (tubulin, beta 3 class III): ISO from ClinVar PMID:18414213
